granular component
Mus musculus, Gene Ontology annotations

A structure found in the nucleolus, which contains nearly completed preribosomal particles destined for the cytoplasm.

Identifier: GO:0001652
Parent terms: is a cellular anatomical structure; part of nucleolus
Aspect: cellular component
Evidence codes: IDA direct assay; IEA electronic annotation; ISO sequence orthology; ISS sequence or structural similarity

Genes annotated directly (9):
- Carf (calcium response factor): located in, IDA PMID:12154087
- Cdkn2a (cyclin dependent kinase inhibitor 2A): located in, IDA PMID:12154087
- Cdkn2aip (CDKN2A interacting protein): located in, IEA; ISO
- Clec3b (C-type lectin domain family 3, member b): located in, ISS; ISO
- Ctcf (CCCTC-binding factor): located in, ISO
- Fbl (fibrillarin): located in, IDA (part of fibroblast) PMID:15485902
- Npm1 (nucleophosmin 1): located in, IDA (part of fibroblast) PMID:15485902
- Rrp1b (ribosomal RNA processing 1B): located in, ISS; IEA; ISO
- Surf6 (surfeit gene 6): located in, IDA PMID:8639267
